Organism: Homo sapiens
Source: GenCC gene-disease validity submissions

Genes (1):
- NOTCH1 (notch receptor 1): strong (autosomal dominant, Labcorp Genetics (formerly Invitae)) PMID:16025100 PMID:21457232; definitive (autosomal dominant, Laboratory for Molecular Medicine); definitive (autosomal dominant, G2P) PMID:16025100 PMID:25132448

Disease: Adams-Oliver syndrome 5
Identifier: MONDO:0014459
